OTX1 (orthodenticle homeobox 1)
Homo sapiens, ChEA3, Enrichr query co-occurrence library

Content: the 300 genes that most often appear with the factor in gene lists submitted for enrichment analysis

Co-occurring genes (295):
LHX2, PAX6, ZIC2, SOX9, SOX2, NR2F1, MEIS1, BHLHE40, EGR1, MEIS2, FOXC1, AURKB, SIX1, BCL11A, TFAP2A, LRIG1, LEF1, OSER1, EMX2, OTX2, DLX1, POU3F2, CXCR4, ZIC1, GATA3,
SOX11, NCOA3, DMRTA2, FOS, PITX1, SOX21, DLX2, HOOK2, IRX3, NR2F2, PTP4A3, NR4A2, NR2E1, EOMES, HEY1, BMP7, VSIG2, LHX1, PITX2, FOXA1, FZD9, CELSR1, TWIST1, SHISA2, HHAT,
NRN1, RGMA, FOXQ1, MSX1, SERPINB8, GLI3, NFIA, TINAGL1, FOXG1, ID4, ONECUT2, ADM, ID3, EBF3, DLEC1, CYP1B1, EGR2, CHD6, TBR1, ATF3, FGFR3, ZIC5, MEF2C, IRX2, SATB2,
CACNA1A, WNT5A, RGS2, PXDN, GLI2, POU3F3, SP5, GJA1, BCL11B, EN1, MN1, DLX5, PCDHB16, SFRP2, PCDH7, CADM1, KLF4, KIT, SOX6, EFEMP1, MAFB, NFIX, LPAR1, ZBTB16, TBX15,
SHOX2, ETV4, SP8, WNT7B, CYP26A1, DLK1, SMOC1, DLL1, POU3F1, MLF2, TENM4, SALL1, DDR2, PRDM16, COL1A1, VCAN, MECOM, TFAP2C, ZFHX4, SLC7A11, DUSP6, GATD3, MRTFA, ID1, FOXP2,
FZD7, CNTNAP2, IRX5, FZD2, IGFBP2, CCND1, EBF1, EBF2, EDNRB, EFNB2, IRX1, SERPINE2, EPHA4, LHX9, ZFHX3, POU4F1, PAX3, EN2, IGFBP3, PTN, ID2, ETV5, SOX5, PAX9, PLPPR3,
GAD1, INHBB, PCDH10, CBLN1, ENC1, EFNA5, DPYSL2, LGALS12, EGR3, MELTF, CCND2, SFRP1, KLF5, SGK1, NPRL3, GLIS3, HOOK1, EPAS1, TCF7L2, CHEK2, EMX1, BTG2, FOXC2, DDIT4, FEZF2,
KIF26B, COLEC11, PDGFRA, SIX3, LMX1B, DLX6, STC2, LRATD1, EEF1A2, CXCL10, EPHB1, NTN1, LAMA1, DUSP12, GDF15, IGFBP5, PKN1, MSX2, CADPS2, SIM2, SOX17, DUSP4, CRABP1, ZIC3, GATA2,
TBX2, BCL6, SIX2, LGALSL, DACH1, CDK6, FZD1, EGFR, EGLN3, SOX4, TXNIP, TBX1, GBX2, ACKR3, RPRM, ELAVL2, CXXC1, FGFR2, LRATD2, OSR2, CENPF, BHLHE22, TSHZ3, SPON1, BDNF,
PHLDA1, EPHB3, SLIT2, PRDM8, ESR1, FADS1, METAP2, NELL2, TGFB2, PROX1, INSM1, HOXB2, EYA1, NPPC, PCDH8, THBS1, RFX4, CDH2, CDKN1A, BMP2, CITED2, GAS1, FST, ESRRG, TNC,
CYP26B1, EPCAM, FANCA, PRKCSH, PTPRZ1, SIX4, CCN2, NFIB, RORA, NUAK1, ZFP36L1, MYB, BMP4, MPPED2, ZFP36L2, PLPP3, FOSB, PDPK1, LYPD6B, NR4A3, GPC4, ITM2C, PPP1R1B, SALL3, JUN,
TCF7L1, PLAGL1, BIRC5, ANXA1, PAX2, TBX3, NTRK2, ZMIZ1, SLC30A3, TTYH1, MOXD1, HAND1, COL2A1, CCN1, HEY2, WWC1, NCKAP5, ISL1, PBX3, TGFBI
